Cebus albifrons: curated Gene Ontology annotations
Source: UniProt-GOA
Evidence codes: ISS sequence or structural similarity

NADH dehydrogenase (ubiquinone) activity (molecular function, GO:0008137)
- MT-ND4L (NADH-ubiquinone oxidoreductase chain 4L): enables, ISS

cornified envelope (cellular component, GO:0001533)
- IVL (Involucrin): located in, ISS

mitochondrial inner membrane (cellular component, GO:0005743)
- MT-ND4L: located in, ISS
- MT-CYB (Cytochrome b): located in, ISS

plasma membrane (cellular component, GO:0005886)
- MC1R (Melanocyte-stimulating hormone receptor): located in, ISS

respiratory chain complex I (cellular component, GO:0045271)
- MT-ND4L: part of, ISS

keratinocyte differentiation (biological process, GO:0030216)
- IVL: involved in, ISS

peptide cross-linking (biological process, GO:0018149)
- IVL: involved in, ISS

response to UV-B (biological process, GO:0010224)
- IVL: involved in, ISS
